GO term: UDP-N-acetylglucosamine transmembrane transport
Species: Arabidopsis thaliana
Database: Gene Ontology annotations
Description: The process in which UDP-N-acetylglucosamine is transported across a membrane.
Identifier: GO:1990569
Parent terms: is a pyrimidine nucleotide-sugar transmembrane transport
Aspect: biological process
Evidence codes: IBA biological aspect of ancestor; IDA direct assay

Genes annotated directly (2):
- AT4G32272 (Nucleotide/sugar transporter family protein): involved in, IDA PMID:30224661
- AT5G65000 (Nucleotide-sugar transporter family protein): acts upstream of or within, IDA PMID:25535363 | involved in, IBA
